Organism: Canis lupus familiaris
Source: Gene Ontology annotations
Aspect: biological process
Evidence codes: IEA electronic annotation

Genes annotated directly (3):
- CAV1 (caveolin 1): involved in, IEA
- PIKFYVE (phosphoinositide kinase, FYVE-type zinc finger containing): involved in, IEA
- TPCN2 (two pore segment channel 2): involved in, IEA

Further genes annotated to more specific terms (1):
SIGLEC1

GO term: receptor-mediated endocytosis of virus by host cell
Any receptor-mediated endocytosis that is involved in the uptake of a virus into a host cell; successive instances of virus endocytosis result in the accumulation of virus particles within the cell.
Identifier: GO:0019065
Synonyms: receptor mediated endocytosis by host of virus particle; receptor mediated endocytosis of virus by host; receptor mediated endocytosis of virus particle by host; receptor-mediated endocytosis of virus by host; viral receptor mediated endocytosis; virus receptor-mediated endocytosis by host
Parent terms: is a receptor-mediated endocytosis; is a endocytosis involved in viral entry into host cell; part of symbiont entry into host cell
Child terms with annotated genes: clathrin-dependent endocytosis of virus by host cell (1)
